microRNA set: NONHSAG003607
Species: Homo sapiens
Database: miEAA, NPInter precursor

microRNAs (1):
hsa-mir-98
